Organism: Macaca mulatta
Source: Gene Ontology annotations
Aspect: biological process
Evidence codes: IBA biological aspect of ancestor; IEA electronic annotation

Genes annotated directly (3):
- EPS8 (EGFR pathway substrate 8, signaling adaptor): involved in, IEA
- MYO3A (myosin IIIA): involved in, IBA
- MYO3B (myosin IIIB): involved in, IEA; IBA

Further genes annotated to more specific terms (111):
A0A1D5Q2E8, ABITRAM, ACTN2, ADD1, ADD2, ADD3, ARF6, ARFGEF1, ARHGAP18, ARHGAP28, ARHGAP35, ARHGAP40, ARPC5, ARPC5L, ASB2, AVIL, BAG4, BAIAP2, BAIAP2L1, BAIAP2L2, BRK1, C7H15orf62, CAPG, CAPZA1, CAPZA2,
CAPZA3, CAPZB, CARMIL1, CARMIL2, CCL11, CCL21, CCL26, CDC42EP1, CDC42EP3, CDC42EP4, CERS5, CFL2, CIT, COTL1, CRACD, CSF3, CTTN, CYFIP1, CYFIP2, CYRIA, CYRIB, DAAM2, DBN1, ESAM, EVL,
F2RL1, FCHSD1, FCHSD2, FER, FLII, GBA2, GSN, HAX1, HCLS1, HIP1, HIP1R, KANK1, KANK2, KANK3, KANK4, LATS1, LMOD1, LMOD2, LMOD3, LOC695267, MTPN, MYADM, NAA80, NCK1, NCK2,
NCKAP1, NCKAP1L, PAK3, PFN1, PFN2, PFN3, PIK3CA, PLEK, PLEKHG2, PLEKHH2, PRKCD, PRKCE, PTK2B, PYCARD, RASA1, SCIN, SH3BP1, SLIT2, SNX9, SSH1, SSH2, SSH3, SWAP70, TLR9, TMOD1,
TMOD2, TMOD3, TMOD4, TWF1, TWF2, UBE2D4, VASP, VIL1, VILL, WAS, WDR1

GO term: regulation of actin filament length
Any process that controls the length of actin filaments in a cell.
Identifier: GO:0030832
Parent terms: is a regulation of cellular component size; is a regulation of actin cytoskeleton organization
Child terms with annotated genes: regulation of actin polymerization or depolymerization (112)
